Organism: Mus musculus
Source: miEAA, GO Annotations indirect mature

microRNAs (34):
- mmu-miR-804
- mmu-miR-30e-5p
- mmu-miR-1894-5p
- mmu-miR-133a-3p
- mmu-miR-3473c
- mmu-miR-133b-3p
- mmu-miR-150-5p
- mmu-miR-19a-3p
- mmu-let-7b-5p
- mmu-miR-495-3p
- mmu-miR-665-3p
- mmu-miR-34b-5p
- mmu-miR-183-5p
- mmu-miR-9-5p
- mmu-miR-146a-5p
- mmu-miR-320-3p
- mmu-miR-26a-5p
- mmu-miR-5135
- mmu-miR-124-3p
- mmu-miR-149-5p
- mmu-miR-466n-3p
- mmu-miR-125b-1-3p
- mmu-miR-1199-5p
- mmu-miR-669m-3p
- mmu-miR-467f
- mmu-miR-546
- mmu-miR-3089-5p
- mmu-miR-692
- mmu-miR-1195
- mmu-miR-1a-3p
- mmu-miR-129-5p
- mmu-miR-466f-3p
- mmu-miR-1264-5p
- mmu-miR-1192

microRNA set: primitive streak formation (GO:0090009)
